Organism: Homo sapiens
Source: Harmonizome dataset KEGG Pathways
Set type: pathway
Association: protein-pathway associations from curated pathways
Measurement: association by literature curation

Genes (38):
- NARS2 (asparaginyl-tRNA synthetase 2, mitochondrial)
- HARS2 (histidyl-tRNA synthetase 2, mitochondrial)
- SARS2 (seryl-tRNA synthetase 2, mitochondrial)
- FARSB (phenylalanyl-tRNA synthetase subunit beta)
- AARS1 (alanyl-tRNA synthetase 1)
- DARS2 (aspartyl-tRNA synthetase 2, mitochondrial)
- VARS2 (valyl-tRNA synthetase 2, mitochondrial)
- QARS
- MARS2 (methionyl-tRNA synthetase 2, mitochondrial)
- FARS2 (phenylalanyl-tRNA synthetase 2, mitochondrial)
- NARS1 (asparaginyl-tRNA synthetase 1)
- RARS1 (arginyl-tRNA synthetase 1)
- TARS1 (threonyl-tRNA synthetase 1)
- MTFMT (mitochondrial methionyl-tRNA formyltransferase)
- IARS2 (isoleucyl-tRNA synthetase 2, mitochondrial)
- KARS1 (lysyl-tRNA synthetase 1)
- CARS1 (cysteinyl-tRNA synthetase 1)
- RARS2 (arginyl-tRNA synthetase 2, mitochondrial)
- LARS2 (leucyl-tRNA synthetase 2, mitochondrial)
- AARS2 (alanyl-tRNA synthetase 2, mitochondrial)
- PARS2 (prolyl-tRNA synthetase 2, mitochondrial)
- SARS1 (seryl-tRNA synthetase 1)
- DARS1 (aspartyl-tRNA synthetase 1)
- LARS1 (leucyl-tRNA synthetase 1)
- TARS2 (threonyl-tRNA synthetase 2, mitochondrial)
- EARS2 (glutamyl-tRNA synthetase 2, mitochondrial)
- YARS2 (tyrosyl-tRNA synthetase 2)
- EPRS1 (glutamyl-prolyl-tRNA synthetase 1)
- GARS1 (glycyl-tRNA synthetase 1)
- HARS1 (histidyl-tRNA synthetase 1)
- FARSA (phenylalanyl-tRNA synthetase subunit alpha)
- WARS1 (tryptophanyl-tRNA synthetase 1)
- IARS1 (isoleucyl-tRNA synthetase 1)
- WARS2 (tryptophanyl tRNA synthetase 2, mitochondrial)
- CARS2 (cysteinyl-tRNA synthetase 2, mitochondrial)
- YARS1 (tyrosyl-tRNA synthetase 1)
- VARS1 (valyl-tRNA synthetase 1)
- MARS1 (methionyl-tRNA synthetase 1)

Gene list: aminoacyl trna biosynthesis
The chemical reactions and pathways by which the various amino acids become bonded to their corresponding tRNAs. The most common route for synthesis of aminoacyl tRNA is by the formation of an ester bond between the 3'-hydroxyl group of the most 3' adenosine of the tRNA, usually catalyzed by the cognate aminoacyl-tRNA ligase. A given aminoacyl-tRNA ligase aminoacylates all species of an isoaccepting group of tRNA molecules. (Gene Ontology, GO_0043039)
